# Highly expressed in Mesoderm precursor derived

Organism: Mus musculus
Source: miEAA, Cellular miRNAome Highly expressed mature

microRNAs (5):
mmu-miR-92b-3p, mmu-miR-302a-5p, mmu-miR-302d-3p, mmu-miR-92a-3p, mmu-miR-302a-3p
